Organism: Homo sapiens
Source: GTRD 20.06 (part 1 of 3)
Method: at least one ChIP-seq meta-cluster of the factor in the promoter, -1000 to +100 bp from the transcription start site

Bound genes (7731):
AACS, AADAT, AAGAB, AAMP, AARS1, AARSD1, AASDH, ABCA11P, ABCA2, ABCB10, ABCB6, ABCC5, ABCE1, ABCF1, ABCF2, ABCG1, ABHD12, ABHD12B, ABHD13, ABHD14A, ABHD14A-ACY1, ABHD14B, ABHD17A, ABHD17B, ABHD5,
ABHD6, ABI1, ABI2, ABITRAM, ABL1, ABLIM2, ABRAXAS1, ABT1, ABTB2, AC002310.2, AC002310.4, AC002456.1, AC004156.1, AC004771.4, AC004825.2, AC004839.2, AC004882.2, AC004895.1, AC005229.4, AC005332.4, AC005523.1, AC005785.1, AC005786.2, AC005828.4, AC006213.2,
AC006483.2, AC006511.4, AC007250.1, AC007834.1, AC008406.3, AC008572.1, AC008608.2, AC008735.2, AC008897.2, AC009133.4, AC009163.7, AC009269.5, AC009309.1, AC009487.1, AC009487.3, AC009570.1, AC009961.1, AC010198.1, AC010319.3, AC010735.2, AC010997.5, AC011445.2, AC011466.1, AC011468.5, AC011474.2,
AC011498.1, AC011815.1, AC012313.7, AC012508.2, AC013394.1, AC015726.2, AC015795.1, AC015813.4, AC015849.2, AC016738.1, AC017083.1, AC017100.1, AC017104.3, AC018553.1, AC018653.1, AC018653.3, AC019257.2, AC020658.4, AC020910.5, AC020922.4, AC021549.1, AC022098.4, AC022113.1, AC022364.1, AC025287.2,
AC025766.1, AC026191.1, AC026458.2, AC026691.1, AC026770.1, AC027031.2, AC027243.1, AC027243.2, AC027307.1, AC027644.3, AC027682.6, AC034102.3, AC040934.1, AC044849.1, AC048341.2, AC064801.1, AC067750.1, AC067930.1, AC068025.1, AC068473.5, AC068580.1, AC068724.1, AC068831.6, AC069148.1, AC073050.1,
AC073389.1, AC073957.1, AC074032.1, AC078802.1, AC079305.3, AC079313.2, AC079447.1, AC083880.1, AC084018.2, AC084125.1, AC084346.1, AC087289.2, AC087311.2, AC090360.1, AC090527.3, AC090607.5, AC090844.2, AC091133.3, AC091212.1, AC091271.1, AC092143.2, AC092468.1, AC092574.2, AC092720.1, AC092944.1,
AC093503.1, AC097639.1, AC099343.2, AC099811.5, AC100778.3, AC100791.2, AC100793.2, AC103724.3, AC104123.1, AC104982.2, AC104985.1, AC105137.2, AC106028.5, AC106789.1, AC108142.1, AC110769.2, AC114488.3, AC118553.1, AC118755.2, AC119427.1, AC125494.1, AC126696.1, AC126763.1, AC127024.2, AC127024.3,
AC133552.5, AC134349.1, AC134772.1, AC135048.3, AC135050.5, AC135178.4, AC136475.3, AC137579.2, AC140725.1, AC145285.3, AC145285.6, AC211476.2, AC233992.3, AC242426.2, AC242426.3, ACAD10, ACAD11, ACAD8, ACAD9, ACADM, ACADSB, ACADVL, ACAN, ACAP2, ACAP3,
ACBD3, ACD, ACE, ACER3, ACIN1, ACKR2, ACLY, ACO2, ACOT11, ACOT7, ACOX1, ACOX3, ACOXL, ACP2, ACSF3, ACSL3, ACSL4, ACSL6, ACSS3, ACTB, ACTG1, ACTL6A, ACTMAP, ACTN1, ACTN1-DT,
ACTN3, ACTR10, ACTR2, ACTR3, ACTR3B, ACTR3C, ACVR1, ACVR2A, ACYP2, ADA, ADA2, ADAM10, ADAM11, ADAM17, ADAM22, ADAM23, ADAMTS10, ADAMTS12, ADAMTS14, ADAMTS17, ADAMTS18, ADAMTS3, ADAMTSL1, ADAMTSL5, ADAP2,
ADAR, ADARB1, ADAT1, ADAT2, ADCK2, ADCY3, ADCYAP1R1, ADD1, ADD3, ADGRA2, ADGRE3, ADGRF3, ADGRG2, ADGRL1, ADGRV1, ADH5, ADIPOR1, ADIPOR2, ADK, ADNP, ADO, ADPGK, ADPRS, ADRA1A, ADRA2A,
AEBP2, AF129075.2, AF129408.1, AFF1, AFF4, AFF4-DT, AFG2A, AFG2B, AFG3L2, AFMID, AFTPH, AGAP1, AGAP2, AGO2, AGPAT1, AGPS, AGPS-DT, AGRN, AGTPBP1, AHCTF1, AHCYL2, AHI1, AHI1-DT, AHR, AIDA,
AIMP1, AIRIM, AK6, AKAP13, AKAP17A, AKAP3, AKAP7, AKAP8, AKIRIN1, AKR1B1, AKR7A2, AKT1S1, AKT2, AL008635.1, AL020997.2, AL022313.2, AL023803.3, AL023806.1, AL031665.2, AL033528.2, AL035701.1, AL049536.1, AL049874.3, AL080276.2, AL109811.4,
AL109976.1, AL118558.3, AL121944.1, AL132857.1, AL133346.1, AL135905.1, AL135960.1, AL137027.1, AL137856.1, AL138762.1, AL139035.1, AL139412.1, AL157888.1, AL158152.2, AL158211.3, AL160313.1, AL161729.1, AL161937.1, AL162386.2, AL162595.2, AL353708.1, AL353708.3, AL353771.1, AL353803.4, AL354892.1,
AL355075.4, AL356488.2, AL356859.1, AL357314.1, AL358472.4, AL359710.1, AL359711.2, AL359878.1, AL365295.1, AL390816.2, AL390866.1, AL445248.1, AL449266.1, AL449423.1, AL451085.1, AL512604.3, AL512625.2, AL513320.1, AL589843.1, AL596094.1, AL627171.1, AL663074.1, AL672277.1, AL731577.2, AL732314.6,
ALAD, ALAS1, ALDH16A1, ALDH1A2, ALDH1A3-AS1, ALDH1B1, ALDH1L1, ALDH1L2, ALDH3A2, ALDH6A1, ALDH7A1, ALG1, ALG10B, ALG11, ALG12, ALG2, ALG3, ALG5, ALG6, ALG8, ALKAL2, ALKBH1, ALKBH3, ALS2, ALYREF,
AMDHD1, AMER3, AMIGO1, AMIGO2, AMN1, AMN1-AS1, AMOTL1, AMOTL2, AMPD3, AMT, ANAPC1, ANAPC10, ANAPC11, ANAPC13, ANAPC2, ANAPC4, ANAPC5, ANGEL1, ANGEL2, ANGPTL2, ANK1, ANKHD1, ANKHD1-DT, ANKHD1-EIF4EBP3, ANKIB1,
ANKLE2, ANKMY2, ANKRA2, ANKRD11, ANKRD12, ANKRD13A, ANKRD13C, ANKRD13C-DT, ANKRD13D, ANKRD17, ANKRD17-DT, ANKRD19P, ANKRD24, ANKRD28, ANKRD37, ANKRD40, ANKRD53, ANKRD54, ANKS1A, ANKS1B, ANKS3, ANKS6, ANKZF1, ANLN, ANO1,
ANO10, ANO4, ANO8, ANP32A, ANP32E, ANXA11, ANXA2, AOPEP, AP000347.2, AP000640.1, AP000697.1, AP000769.2, AP000777.2, AP000894.4, AP001062.2, AP001160.2, AP001160.3, AP001178.1, AP001269.4, AP001412.1, AP001437.1, AP001453.1, AP003419.2, AP003555.2, AP005329.3,
AP006287.2, AP1B1, AP1G1, AP1M1, AP1S1, AP2A1, AP2B1, AP3B1, AP3B2, AP3M2, AP3S1, AP4S1, AP5S1, APBB2, APBB3, APC, APC2, APCDD1, APH1A, API5, APLP1, APLP2, APMAP, APOLD1, APOO,
APPL1, APPL2, APRT, APTR, APTX, AQP11, AQR, ARAP2, ARB2A, AREL1, ARF1, ARF3, ARF4, ARF5, ARF6, ARFGAP1, ARFGAP2, ARFGAP3, ARFGEF2, ARFGEF3, ARFIP1, ARFIP2, ARFRP1, ARHGAP17, ARHGAP20,
ARHGAP22, ARHGAP28, ARHGAP32, ARHGAP4, ARHGAP42, ARHGAP44, ARHGAP45, ARHGEF1, ARHGEF10, ARHGEF11, ARHGEF12, ARHGEF17, ARHGEF18, ARHGEF2, ARHGEF2-AS2, ARHGEF37, ARHGEF39, ARHGEF4, ARHGEF4-AS1, ARHGEF7, ARID1A, ARID1B, ARID2, ARID3A, ARID3B,
ARID4A, ARID4B, ARID5A, ARK2N, ARL1, ARL13B, ARL2BP, ARL3, ARL4D, ARL5A, ARL5B, ARL6, ARL6IP4, ARL8A, ARL8B, ARMC5, ARMC9, ARMCX2, ARMH3, ARNT, ARNT2, ARNT2-DT, ARPC1A, ARPC2, ARPC3,
ARPC5L, ARPP19, ARPP21, ARRDC1, ARRDC2, ARRDC3, ARRDC3-AS1, ARRDC4, ARSG, ARSK, ASB1, ASB7, ASCC3, ASH1L, ASH2L, ASL, ASNS, ASPNAT, ASS1, ASTN2, ASXL1, ATAD2, ATAD3A, ATAD3B, ATAD5,
ATE1, ATF1, ATF3, ATF4, ATF6, ATF6-DT, ATF7, ATF7-NPFF, ATF7IP, ATG10, ATG101, ATG12, ATG13, ATG14, ATG16L1, ATG16L2, ATG3, ATG4A, ATG4B, ATG5, ATG7, ATG9A, ATL2, ATL3, ATN1,
ATOH1, ATOSA, ATOSB, ATP10D, ATP11A, ATP13A1, ATP13A2, ATP13A3, ATP1B1, ATP1B2, ATP1B3, ATP2A2, ATP2A3, ATP2B1, ATP2B2, ATP2B4, ATP2C1, ATP5F1B, ATP5F1D, ATP5MC1, ATP5MF, ATP5MF-PTCD1, ATP5PB, ATP5PD, ATP5PF,
ATP5PO, ATP6V0A1, ATP6V0B, ATP6V0C, ATP6V0E2, ATP6V1B1-AS1, ATP6V1B2, ATP6V1C2, ATP6V1D, ATP6V1E1, ATP6V1E2, ATP6V1G2, ATP6V1G2-DDX39B, ATP6V1H, ATP7B, ATP8A1, ATP8A2, ATP8B2, ATP8B3, ATP9B, ATPAF1, ATPAF2, ATPSCKMT, ATR, ATRAID,
ATRNL1, ATXN10, ATXN1L, ATXN2, ATXN2-AS, ATXN2L, ATXN3, ATXN7, ATXN7L2, ATXN7L3, ATXN7L3-AS1, AUH, AUNIP, AUP1, AURKA, AURKAIP1, AUTS2, AVPI1, AXIN2, AXL, AZI2, AZIN1, B3GALNT2, B3GALT4, B3GALT5-AS1,
B3GALT9, B4GALT1, B4GALT6, B4GALT7, B9D2, BABAM1, BABAM2, BAD, BAG1, BAG2, BAG3, BAG5, BAG6, BAHD1, BAMBI, BANF1, BAP1, BARD1, BARHL1, BARX1-DT, BASP1, BASP1-AS1, BAX, BAZ1A, BAZ2A,
BAZ2B, BBC3, BBLN, BBOF1, BBS1, BBS4, BBS5, BBS7, BBS7-DT, BBX, BCAP29, BCAR1, BCAR3, BCAS2, BCCIP, BCKDK, BCL10, BCL2L1, BCL2L13, BCL2L2, BCL2L2-PABPN1, BCL6, BCL7B, BCL9, BCL9L,
BCR, BCRP8, BDNF, BDP1, BEGAIN, BEND5, BEND6, BET1, BET1L, BFAR, BFSP1, BICC1, BICDL1, BICRAL, BIN1, BIRC2, BIRC6, BKGD, BLMH, BLOC1S1, BLOC1S2, BLOC1S3, BLOC1S5, BLOC1S5-TXNDC5, BLOC1S6,
BLTP1, BLTP2, BLTP3A, BMAL1, BMAL2, BMI1, BMP2K, BMP2K-DT, BMP4, BMP6, BMP8A, BMP8B, BMPER, BMPR1A, BMS1P4, BMS1P4-AGAP5, BNIP1, BNIP2, BNIP3L, BOD1, BOD1L1, BOLA3, BOLA3-DT, BORA, BORCS7,
BORCS8, BPNT1, BPNT2, BPTF, BRAF, BRAP, BRAT1, BRCA1, BRCC3, BRD10, BRD2, BRD7, BRD9, BRF1, BRF2, BRI3BP, BRINP1, BRIX1, BRME1, BRMS1, BROX, BRPF1, BRPF3, BRSK1, BRWD1,
BSCL2, BSPRY, BTAF1, BTBD1, BTBD3, BTBD7, BTD, BTF3L4, BTNL9, BTRC, BUB1, BUD23, BUD31, BX284668.6, BX323046.1, BYSL, BZW1, BZW1-AS1, BZW2, C10orf143, C10orf67, C10orf95-AS1, C11orf24, C11orf58, C11orf65,
C11orf68, C11orf71, C12orf43, C12orf76, C14orf93, C15orf61, C16orf46, C16orf95, C16orf95-DT, C17orf58, C17orf67, C17orf75, C18orf32, C19orf73, C1D, C1GALT1, C1GALT1C1, C1orf159, C1orf174, C1orf198, C1orf35, C1orf50, C1orf53, C1orf74, C1QBP,
C1QTNF12, C2, C21orf58, C21orf91, C22orf39, C2CD2, C2CD2L, C2CD3, C2CD4C, C2CD5, C2orf15, C2orf42, C2orf68, C2orf69, C2orf72, C2orf76, C2orf92, C3orf38, C3orf52, C3orf80, C4orf36, C4orf46, C5orf15, C6orf118, C6orf52,
C6orf62, C6orf89, C7orf25, C8G, C8orf33, C8orf76, C9orf163, C9orf43, C9orf72, C9orf78, C9orf85, CA11, CA2, CA4, CA5BP1, CA9, CAAP1, CAB39, CABIN1, CABLES1, CABP1-DT, CABP7-DT, CACHD1, CACNA1A, CACNA1G,
CACNA1H, CACNA2D1, CACNA2D3, CACNB1, CACNB2, CACNB3, CACNG2, CACNG6, CACTIN, CACUL1, CACYBP, CALD1, CALHM5, CALM1, CALM2, CALM3, CALR, CALU, CAMK1D, CAMK2D, CAMK2N1, CAMK4, CAMKK1, CAMKK2, CAMLG,
CAMSAP1, CAMSAP2, CAMTA1, CAND1, CANT1, CANX, CAP1, CAPN1, CAPN1-AS1, CAPN10, CAPN10-DT, CAPN14, CAPN7, CAPRIN2, CAPS2, CAPZA1, CAPZA2, CAPZB, CARD19, CARD8, CARHSP1, CARHSP1-DT, CARM1, CARNMT1, CARS2,
CASC11, CASC2, CASD1, CASKIN2, CASP2, CASP3, CASP7, CASP9, CASQ1, CASTOR3P, CASZ1, CATSPERD, CATSPERG, CATSPERZ, CBARP, CBL, CBLL1, CBLL1-AS1, CBLN3, CBR3-AS1, CBR4, CBX1, CBX3, CBX3P2, CBX4,
CBX5, CBX8, CC2D1A, CC2D2B, CCAR1, CCAR2, CCDC102A, CCDC102B, CCDC107, CCDC117, CCDC12, CCDC124, CCDC127, CCDC13, CCDC137, CCDC14, CCDC140, CCDC148, CCDC15, CCDC150, CCDC157, CCDC167, CCDC169, CCDC169-SOHLH2, CCDC171,
CCDC174, CCDC18, CCDC180, CCDC181, CCDC186, CCDC191, CCDC30, CCDC34, CCDC38, CCDC40, CCDC47, CCDC50, CCDC57, CCDC59, CCDC62, CCDC66, CCDC69, CCDC7, CCDC77, CCDC85A, CCDC85C, CCDC86, CCDC88A, CCDC88C, CCDC88C-DT,
CCDC90B, CCDC91, CCDC92, CCDC92B, CCKBR, CCM2, CCN1, CCNA2, CCNB2, CCNC, CCND3, CCNDBP1, CCNE1, CCNF, CCNG2, CCNH, CCNI, CCNJL, CCNK, CCNL1, CCNT1, CCNT2, CCP110, CCPG1, CCT4,
CCT5, CCT6A, CCT6B, CCT6P1, CCT6P3, CCT7, CCT8, CD164, CD2AP, CD2BP2, CD302, CD320, CD58, CD59, CD63, CD63-AS1, CD81-AS1, CD82, CD99, CDADC1, CDC123, CDC14A, CDC14B, CDC23, CDC25A,
CDC25C, CDC26, CDC27, CDC42BPA, CDC42BPG, CDC42SE1, CDC45, CDC50A, CDC6, CDC73, CDCA2, CDCA5, CDCA7L, CDCA8, CDH11, CDH24, CDH6, CDH7, CDIP1, CDK1, CDK11A, CDK11B, CDK13, CDK14, CDK2,
CDK2AP1, CDK2AP2, CDK5, CDK5RAP1, CDK5RAP2, CDK6, CDK7, CDKAL1, CDKL2, CDKL3, CDKN1B, CDKN2A, CDKN2AIP, CDKN2C, CDNF, CDO1, CDON, CDS1, CDT1, CDV3, CDYL, CDYL-AS1, CDYL2, CEACAM16-AS1, CEBPA,
CEBPB, CECR2, CELF1, CELF5, CELSR1, CELSR3, CENPBD1P, CENPF, CENPI, CENPK, CENPL, CENPN, CENPO, CENPP, CENPQ, CENPT, CENPW, CEP120, CEP135, CEP15, CEP162, CEP19, CEP290, CEP350, CEP41,
CEP55, CEP57, CEP57L1, CEP63, CEP76, CEP89, CEP95, CEPT1, CEROX1, CERS4, CERS5, CERT1, CES2, CETN2, CETN3, CETN3-AS1, CFAP119, CFAP184, CFAP221, CFAP263, CFAP276, CFAP410, CFAP61, CFAP68, CFAP69,
CFAP77, CFAP97, CFAP99, CFDP1, CFL1, CFL2, CGGBP1, CGNL1, CGREF1, CGRRF1, CHAC1, CHAMP1, CHCHD3, CHCHD6, CHCHD7, CHCT1, CHD1, CHD2, CHD3, CHD4, CHD5, CHD6, CHD8, CHD9, CHDH,
CHFR, CHGB, CHID1, CHKA, CHKB, CHKB-DT, CHLSN, CHML, CHMP1A, CHMP1B, CHMP2B, CHMP4A, CHMP4B, CHMP5, CHMP6, CHMP7, CHP1, CHPF, CHRAC1, CHRNB4, CHROMR, CHST10, CHST11, CHST12, CHST13,
CHST9, CHSY1, CHSY3, CHTOP, CIAO1, CIAO2B, CIAO3, CIAPIN1, CIB1, CIB2, CIBAR2, CIC, CIDECP1, CINP, CIP2A, CIPC, CIRBP, CIRSR, CISD2, CISD3, CITED2, CIZ1, CKB, CKLF, CKLF-CMTM1,
CKMT2-AS1, CKS2, CLASP1, CLASP2, CLBA1, CLCC1, CLCN3, CLCN7, CLDN5, CLDN6, CLDND1, CLINT1, CLIP3, CLK1, CLK4, CLN5, CLN6, CLOCK, CLP1, CLPB, CLPP, CLPTM1, CLPTM1L, CLSTN3, CLTA,
CLTB, CLTC, CLTCL1, CLYBL, CMAS, CMC2, CMC4, CMIP, CMTM4, CMTM7, CMTR1, CMYA5, CNEP1R1, CNGA4, CNN1, CNN3, CNOT1, CNOT6, CNOT6L, CNOT7, CNOT8, CNP, CNPPD1, CNPY3, CNR1,
CNRIP1, CNTLN, CNTRL, COA8, COBL, COBLL1, COCH, COG2, COG4, COG5, COL11A1, COL25A1, COL25A1-DT, COL26A1, COL2A1, COL4A1, COL4A2, COL4A3, COL4A4, COL5A1, COL6A4P1, COLGALT1, COMMD1, COMMD10, COMMD2,
COMMD4, COMMD7, COMMD9, COPA, COPE, COPG1, COPG2, COPRS, COPS3, COPS4, COPS7A, COPS7B, COPS8, COPS8-DT, COQ10B, COQ2, COQ6, COQ7, COQ7-DT, COQ8A, COQ8B, COQ9, CORO1C, CORO7, COX10,
COX10-DT, COX14, COX15, COX18, COX19, COX20, COX4I1, COX5A, COX6A1, COX7A2L, COX7C, COX8A, CPAP, CPB2-AS1, CPEB1, CPEB1-AS1, CPEB2, CPEB2-DT, CPEB3, CPEB4, CPLANE2, CPM, CPNE1, CPNE5, CPNE8,
CPOX, CPSF1, CPSF2, CPSF3, CPSF6, CPSF7, CRACDL, CRADD, CRAMP1, CRBN, CREB3, CREB3L4, CREBBP, CREBL2, CREBRF, CREBZF, CRELD2, CRIM1, CRIM1-DT, CRIP2, CRIPT, CRISPLD1, CRISPLD2, CRK, CRKL,
CRLF1, CRLF3, CRLS1, CRMP1, CRNKL1, CROCCP2, CROCCP3, CRTAC1, CRYBG1, CRYBG3, CRYZ, CS, CSNK1A1, CSNK1D, CSNK1E, CSNK1G1, CSNK1G2, CSNK2B, CSPG5, CSRNP1, CSTF1, CSTF3, CSTF3-DT, CTBP1, CTBP1-DT,
CTBP2, CTCF, CTDNEP1, CTDP1, CTDP1-DT, CTDSP2, CTDSPL2, CTF1, CTH, CTIF, CTNNB1, CTNNBIP1, CTNND2, CTR9, CTSA, CTSD, CTSO, CTSV, CTSZ, CTTN, CTTNBP2, CTU2, CUEDC2, CUL1, CUL2,
CUL3, CUL4A, CUL4B, CUL7, CUTC, CWC25, CWC27, CWF19L1, CXCL16, CXorf58, CXXC1, CXXC4, CXXC5, CYB561D2, CYB5D2, CYB5R3, CYB5R4, CYB5R5, CYBA, CYCS, CYFIP1, CYLD, CYP26A1, CYP27B1, CYP27C1,
CYP2U1, CYP46A1, CYP51A1, CYP51A1-AS1, CYREN, CYSTM1, CYTH2, CYYR1, CZIB, CZIB-DT, DAAM2, DAB2IP, DACT1, DACT3, DACT3-AS1, DAGLA, DAGLB, DALRD3, DANCR, DAP, DAP-DT, DAP3, DAPK3, DARS2, DAXX,
DBF4B, DBI, DBIL5P, DBNDD1, DBNDD2, DBT, DCAF1, DCAF11, DCAF13, DCAF17, DCAF5, DCAF6, DCAKD, DCBLD1, DCBLD2, DCDC1, DCHS1, DCK, DCP1A, DCP2, DCPH1, DCTD, DCTN2, DCTN4, DCUN1D1,
DDA1, DDAH1, DDHD1, DDHD1-DT, DDHD2, DDI2, DDIAS, DDIT3, DDOST, DDX10, DDX17, DDX18, DDX19A, DDX19A-DT, DDX19B, DDX23, DDX31, DDX39A, DDX3X, DDX41, DDX42, DDX46, DDX49, DDX5, DDX51,
DDX54, DDX55, DDX59, DDX6, DECR2, DEDD, DEGS1, DEK, DENND1A, DENND1B, DENND2A, DENND2B, DENND4A, DEPDC1, DEPDC1B, DEPDC4, DERL2, DERL3, DESI2, DET1, DGAT2, DGAT2-DT, DGCR2, DGCR8, DGKE,
DGLUCY, DGUOK, DHCR24, DHDDS, DHFR2, DHPS, DHRS1, DHRS12, DHRS13, DHX29, DHX30, DHX33, DHX35, DHX36, DHX38, DHX40, DHX57, DHX8, DHX9, DIABLO, DIAPH1, DIAPH1-AS1, DIAPH3, DICER1, DICER1-AS1,
DIDO1, DIP2C, DIPK1B, DIPK2A, DIRAS2, DIS3, DISP2, DISP3, DIXDC1, DKC1, DKFZP434A062, DKK1, DKKL1, DLD, DLEU2, DLG1, DLG1-AS1, DLG4, DLGAP1, DLGAP2, DLGAP4, DLGAP4-AS1, DLK2, DLST, DLX2,
DLX2-DT, DLX4, DMAC2, DMAP1, DMC1, DMKN, DMRT1, DMRTA1, DMTF1, DMTF1-AS1, DMTN, DMWD, DMXL2, DNA2, DNAAF10, DNAAF19, DNAAF3, DNAAF5, DNAAF8, DNAAF9, DNAH2, DNAH6, DNAI3, DNAJA1, DNAJA2,
DNAJA2-DT, DNAJA3, DNAJB11, DNAJB12, DNAJB14, DNAJB2, DNAJB4, DNAJB9, DNAJC1, DNAJC10, DNAJC11, DNAJC14, DNAJC16, DNAJC19, DNAJC21, DNAJC24, DNAJC25, DNAJC25-GNG10, DNAJC27, DNAJC27-AS1, DNAJC28, DNAJC30, DNAJC7, DNAJC8, DNAJC9-AS1,
DNM1, DNM1L, DNM2, DNMT1, DNMT3A, DNMT3B, DNPEP, DNPEP-AS1, DNTTIP1, DNTTIP2, DOCK1, DOCK10, DOCK4, DOCK7, DOCK7-DT, DOHH, DOK1, DOK4, DOLPP1, DOP1B, DOT1L, DPF1, DPF3, DPH3, DPH5,
DPH5-DT, DPH7, DPM3, DPP10, DPP10-AS1, DPP4, DPP9, DPY19L2, DPY19L2P3, DPY19L3, DPY19L3-DT, DPY19L4, DPYSL3, DR1, DRAM2, DRAP1, DRC3, DRC4, DRC9, DRD4, DRG2, DSCAML1, DSE, DSEL-AS1, DSG2,
DSP, DSP-AS1, DST, DSTN, DSTYK, DTD2, DTL, DTNA, DTNB, DTNBP1, DTWD1, DTWD2, DTX3, DTYMK, DUS2, DUS4L, DUSP1, DUSP10, DUSP12, DUSP14, DUSP16, DUSP3, DUSP6, DUSP7, DUT,
DUT-AS1, DVL2, DVL3, DXO, DYNC1H1, DYNC1I1, DYNC1I2, DYNC1LI1, DYNC2I2, DYNC2LI1, DYNLRB2, DYNLT2, DYNLT2B, DYNLT5, DYRK1A, DYRK1B, DZANK1, DZIP3, E2F2, E2F7, E2F8, E4F1, EAPP, EBAG9, EBF1,
EBF4, EBLN3P, ECD, ECE1, ECE2, ECEL1, ECH1, ECI1, ECT2, ECT2L, EDC3, EDC4, EDF1, EDIL3, EDIL3-DT, EDNRB, EEA1, EED, EEF1A1, EEF1AKMT3, EEF1B2, EEF1D, EEF1E1, EEF2K, EEF2KMT,
EEFSEC, EEIG1, EEPD1, EFCAB10, EFCAB14, EFCAB7, EFCC1, EFHB, EFHC1, EFHD2, EFNA3, EFNB2, EFNB3, EFR3B, EFTUD2, EGFR, EGLN2, EGLN3, EGR1, EHD3, EHD4, EHHADH, EHMT2, EID2B, EIF1,
EIF1AD, EIF1AX, EIF1AX-AS1, EIF1AY, EIF2A, EIF2AK3, EIF2AK3-DT, EIF2AK4, EIF2B1, EIF2B3, EIF2B4, EIF2B5, EIF2D, EIF2S1, EIF2S2, EIF2S3, EIF3B, EIF3F, EIF3H, EIF3J, EIF3J-DT, EIF3K, EIF3L, EIF4A1, EIF4A2,
EIF4B, EIF4E3, EIF4EBP2, EIF4ENIF1, EIF4G2, EIF4H, EIF5A, EIF5B, EIPR1, ELAC1, ELAPOR1, ELAPOR2, ELAVL1, ELAVL2, ELF1, ELF2, ELK1, ELK4, ELL, ELL2, ELMOD1, ELMOD2, ELOA, ELOA-AS1, ELOB,
ELOC, ELOVL3, ELOVL4, ELOVL7, ELP1, ELP2, ELP4, ELP5, ELP6, EMC1-AS1, EMC2, EMC3, EMC4, EMC6, EMC7, EMC8, EMC9, EMG1, EMG1-1, EMID1, EML1, EML3, EML5, EMP3, EMSY,
EMSY-DT, EMX1, EMX2, EMX2OS, ENAH, ENC1, ENDOU, ENDOV, ENPP3, ENPP4, ENPP5, ENSA, ENSG00000064489, ENSG00000105793, ENSG00000111671, ENSG00000111780, ENSG00000120709, ENSG00000124224, ENSG00000133961, ENSG00000141858, ENSG00000141979, ENSG00000144455, ENSG00000145979, ENSG00000151067, ENSG00000151327,
ENSG00000156273, ENSG00000158169, ENSG00000159216, ENSG00000163156, ENSG00000164053, ENSG00000167774, ENSG00000167807, ENSG00000169084, ENSG00000170919, ENSG00000171570, ENSG00000176124, ENSG00000176222, ENSG00000176700, ENSG00000176912, ENSG00000177822, ENSG00000178882, ENSG00000180071, ENSG00000180385, ENSG00000182057, ENSG00000182621, ENSG00000184012, ENSG00000184220, ENSG00000186301, ENSG00000186369, ENSG00000186448,
ENSG00000186854, ENSG00000188002, ENSG00000188280, ENSG00000196295, ENSG00000196741, ENSG00000196826, ENSG00000197912, ENSG00000200084, ENSG00000203441, ENSG00000203497, ENSG00000203546, ENSG00000203761, ENSG00000204060, ENSG00000204791, ENSG00000204860, ENSG00000205464, ENSG00000206120, ENSG00000212127, ENSG00000213082, ENSG00000213160, ENSG00000213888, ENSG00000213904, ENSG00000214347, ENSG00000214369, ENSG00000215154,
ENSG00000215447, ENSG00000215464, ENSG00000218586, ENSG00000220804, ENSG00000223473, ENSG00000223546, ENSG00000223635, ENSG00000223653, ENSG00000223734, ENSG00000223745, ENSG00000223797, ENSG00000224043, ENSG00000224277, ENSG00000224311, ENSG00000224358, ENSG00000224418, ENSG00000224467, ENSG00000224505, ENSG00000224680, ENSG00000224897, ENSG00000225173, ENSG00000225205, ENSG00000225216, ENSG00000225506, ENSG00000225806,
ENSG00000226200, ENSG00000226803, ENSG00000226864, ENSG00000227014, ENSG00000227110, ENSG00000227175, ENSG00000227195, ENSG00000227453, ENSG00000227543, ENSG00000227702, ENSG00000227775, ENSG00000228043, ENSG00000228175, ENSG00000228201, ENSG00000228265, ENSG00000228274, ENSG00000228293, ENSG00000228323, ENSG00000228327, ENSG00000228350, ENSG00000228404, ENSG00000228624, ENSG00000229106, ENSG00000229388, ENSG00000229539,
ENSG00000229582, ENSG00000229666, ENSG00000229931, ENSG00000230021, ENSG00000230084, ENSG00000230091, ENSG00000230124, ENSG00000230185, ENSG00000230337, ENSG00000230530, ENSG00000230555, ENSG00000230658, ENSG00000231188, ENSG00000231304, ENSG00000231441, ENSG00000231584, ENSG00000231711, ENSG00000231770, ENSG00000231808, ENSG00000231840, ENSG00000231856, ENSG00000232098, ENSG00000232104, ENSG00000232412, ENSG00000232504,
ENSG00000233058, ENSG00000233170, ENSG00000233203, ENSG00000233225, ENSG00000233246, ENSG00000233509, ENSG00000233723, ENSG00000233797, ENSG00000233825, ENSG00000233836, ENSG00000234076, ENSG00000234494, ENSG00000234569, ENSG00000234688, ENSG00000235280, ENSG00000235354, ENSG00000235501, ENSG00000235790, ENSG00000235924, ENSG00000236333, ENSG00000236352, ENSG00000236459, ENSG00000236514, ENSG00000236617, ENSG00000236677,
ENSG00000237021, ENSG00000237054, ENSG00000237285, ENSG00000237436, ENSG00000237753, ENSG00000237854, ENSG00000237945, ENSG00000238058, ENSG00000239911, ENSG00000239969, ENSG00000239985, ENSG00000240050, ENSG00000240063, ENSG00000240429, ENSG00000240875, ENSG00000242073, ENSG00000242242, ENSG00000242337, ENSG00000243479, ENSG00000243766, ENSG00000244036, ENSG00000244627, ENSG00000244879, ENSG00000245059, ENSG00000245526,
ENSG00000245552, ENSG00000245910, ENSG00000245958, ENSG00000246250, ENSG00000246560, ENSG00000246889, ENSG00000246982, ENSG00000247199, ENSG00000247324, ENSG00000248275, ENSG00000248278, ENSG00000248286, ENSG00000248587, ENSG00000248767, ENSG00000249240, ENSG00000249271, ENSG00000249572, ENSG00000249599, ENSG00000249740, ENSG00000250299, ENSG00000250343, ENSG00000250385, ENSG00000250448, ENSG00000250519, ENSG00000250622,
ENSG00000250629, ENSG00000250644, ENSG00000250938, ENSG00000251131, ENSG00000251322, ENSG00000251396, ENSG00000251445, ENSG00000251569, ENSG00000252211, ENSG00000252839, ENSG00000253320, ENSG00000253395, ENSG00000253422, ENSG00000253477, ENSG00000253549, ENSG00000253563, ENSG00000253582, ENSG00000253695, ENSG00000253799, ENSG00000254151, ENSG00000254333, ENSG00000254483, ENSG00000254553, ENSG00000254635, ENSG00000254670,
ENSG00000254678, ENSG00000254692, ENSG00000254791, ENSG00000254854, ENSG00000254860, ENSG00000254929, ENSG00000255073, ENSG00000255136, ENSG00000255139, ENSG00000255198, ENSG00000255234, ENSG00000255236, ENSG00000255507, ENSG00000255513, ENSG00000255568, ENSG00000255663, ENSG00000255864, ENSG00000255966, ENSG00000256100, ENSG00000256155, ENSG00000256206, ENSG00000256248, ENSG00000256377, ENSG00000256407, ENSG00000256500,
ENSG00000256591, ENSG00000256594, ENSG00000256632, ENSG00000256646, ENSG00000256742, ENSG00000256825, ENSG00000256861, ENSG00000256950, ENSG00000257052, ENSG00000257155, ENSG00000257252, ENSG00000257303, ENSG00000257433, ENSG00000257800, ENSG00000257921, ENSG00000257953, ENSG00000258017, ENSG00000258048, ENSG00000258186, ENSG00000258197, ENSG00000258285, ENSG00000258311, ENSG00000258376, ENSG00000258446, ENSG00000258465,
ENSG00000258529, ENSG00000258633, ENSG00000258748, ENSG00000258790, ENSG00000258924, ENSG00000258957, ENSG00000259164, ENSG00000259280, ENSG00000259319, ENSG00000259424, ENSG00000259522, ENSG00000259595, ENSG00000259687, ENSG00000259717, ENSG00000259753, ENSG00000259784, ENSG00000259788, ENSG00000259826, ENSG00000259863, ENSG00000259867, ENSG00000259943, ENSG00000260000, ENSG00000260018, ENSG00000260101, ENSG00000260148,
ENSG00000260170, ENSG00000260233, ENSG00000260285, ENSG00000260404, ENSG00000260519, ENSG00000260537, ENSG00000260565, ENSG00000260572, ENSG00000260641, ENSG00000260657, ENSG00000260714, ENSG00000260729, ENSG00000260778, ENSG00000260874, ENSG00000260944, ENSG00000261029, ENSG00000261067, ENSG00000261071, ENSG00000261226, ENSG00000261242, ENSG00000261431, ENSG00000261459, ENSG00000261485, ENSG00000261487, ENSG00000261886,
ENSG00000262099, ENSG00000262481, ENSG00000262587, ENSG00000262633, ENSG00000263020, ENSG00000263146, ENSG00000263212, ENSG00000263627, ENSG00000263884, ENSG00000263958, ENSG00000263963, ENSG00000264187, ENSG00000264300, ENSG00000264538, ENSG00000264772, ENSG00000264920, ENSG00000265008, ENSG00000265028, ENSG00000265342, ENSG00000265451, ENSG00000265818, ENSG00000265888, ENSG00000266202, ENSG00000266441, ENSG00000267002

Factor: ZFP42 (ZFP42 zinc finger protein)
